Organism: Homo sapiens
Source: Harmonizome dataset CTD Gene-Chemical Interactions
Set type: chemical
Association: gene-chemical associations by manual literature curation
Measurement: association by literature curation

Genes (25):
CAT, CTSB, CTSD, CYP1A1, CYP1A2, CYP1B1, CYP2C9, CYP3A4, DHFR, G6PD, GAL, GPX1, GSR, GUSB, HMGCR, HMOX1, LCAT, LDHA, LDHB, LPL, MMP9, OGDH, SOD2, TIMP1, TNNT2

Gene set: naringin
Link: http://ctdbase.org/detail.go?type=chem&acc=C005274
